Organism: Homo sapiens
Source: Enrichr library BioPlex 2017
Set type: proteins that physically interact with the named protein or belong to its complex
Resource: http://bioplex.hms.harvard.edu/

Genes (23):
NRSN2, SLC22A9, P2RY12, CDHR5, CCRL2, ADGRG5, IPPK, SLC39A4, FPR2, GPR21, GPM6A, C3AR1, GPR52, HTR3A, SLC7A1, SPPL2B, LPAR1, SLC2A12, TSPAN18, HTR2C, SLC2A5, VIPR2, UPK1A

Set: FITM2
